# nasal cavity cancer

Organism: Rattus norvegicus
Source: Alliance of Genome Resources disease annotations
Evidence codes: IEA electronic annotation

A respiratory system cancer that is located in the nasal cavity.

Associated genes (2):
- Sox2 (SRY-box transcription factor 2): implicated via orthology, IEA based on SOX2 (Hsa)
- Tp53 (tumor protein p53): implicated via orthology, IEA based on TP53 (Hsa)

Further genes annotated to more specific terms (9):
- Fas (Fas cell surface death receptor)
- Gpx3 (glutathione peroxidase 3)
- Smarcb1 (SWI/SNF related BAF chromatin remodeling complex subunit B1)
- Prdm1 (PR/SET domain 1)
- Stat3 (signal transducer and activator of transcription 3)
- Cd274 (CD274 molecule)
- Abcb1a (ATP binding cassette subfamily B member 1A)
- Abcb1b (ATP-binding cassette, sub-family B member 1B)
- Clu (clusterin)

Identifier: DOID:10811
Synonyms: malignant neoplasm of nasal cavities; malignant tumor of the nasal cavity
Parent terms: is a respiratory system cancer; is a nasal cavity disease; is a Sinonasal Neoplasms
Child terms with annotated genes: nasal type extranodal NK/T-cell lymphoma (7); nasal cavity carcinoma (2)
